Organism: Arabidopsis thaliana
Source: AGRIS AtRegNet

Confirmed direct targets, PMID 25533953 (3):
- ATE2F2 (winged-helix DNA-binding transcription factor family protein)
- KNAT7 (homeobox knotted-like protein)
- LAC17 (laccase 17)

Transcription factor: AT1G44830
